Organism: Canis lupus familiaris
Source: Gene Ontology annotations
Aspect: molecular function
Evidence codes: IBA biological aspect of ancestor; IEA electronic annotation

Genes annotated directly (2):
- PDHX (pyruvate dehydrogenase complex component X): enables, IEA
- DLAT (dihydrolipoamide S-acetyltransferase): enables, IEA; IBA

GO term: dihydrolipoyllysine-residue acetyltransferase activity
Catalysis of the reaction: N(6)-[(R)-dihydrolipoyl]-L-lysyl-[protein] + acetyl-CoA = N(6)-[(R)-S(8)-acetyldihydrolipoyl]-L-lysyl-[protein] + CoA.
Identifier: GO:0004742
Synonyms: dihydrolipoamide S-acetyltransferase activity
Parent terms: is a S-acetyltransferase activity; is a catalytic activity, acting on a protein
